limb bud formation (GO:0060174)
Homo sapiens, miEAA, GO Annotations indirect mature

microRNAs (233):
hsa-miR-1-3p, hsa-miR-106a-5p, hsa-miR-106b-5p, hsa-miR-1193, hsa-miR-1207-5p, hsa-miR-122b-3p, hsa-miR-1251-5p, hsa-miR-1252-3p, hsa-miR-1252-5p, hsa-miR-1253, hsa-miR-1255b-2-3p, hsa-miR-125a-3p, hsa-miR-125b-5p, hsa-miR-1267, hsa-miR-1271-3p, hsa-miR-1279, hsa-miR-128-3p, hsa-miR-1287-3p, hsa-miR-129-1-3p, hsa-miR-129-2-3p, hsa-miR-129-5p, hsa-miR-1292-5p, hsa-miR-1301-3p, hsa-miR-130a-3p, hsa-miR-130b-3p,
hsa-miR-132-3p, hsa-miR-1321, hsa-miR-133a-3p, hsa-miR-136-3p, hsa-miR-138-5p, hsa-miR-139-3p, hsa-miR-140-5p, hsa-miR-145-5p, hsa-miR-1468-3p, hsa-miR-148b-3p, hsa-miR-151a-5p, hsa-miR-155-3p, hsa-miR-17-5p, hsa-miR-185-3p, hsa-miR-186-5p, hsa-miR-191-5p, hsa-miR-192-5p, hsa-miR-197-3p, hsa-miR-19a-3p, hsa-miR-19b-1-5p, hsa-miR-19b-3p, hsa-miR-203a-5p, hsa-miR-204-5p, hsa-miR-20a-5p, hsa-miR-20b-5p,
hsa-miR-21-3p, hsa-miR-211-5p, hsa-miR-212-3p, hsa-miR-215-5p, hsa-miR-221-3p, hsa-miR-2392, hsa-miR-25-3p, hsa-miR-2681-5p, hsa-miR-299-5p, hsa-miR-301a-3p, hsa-miR-301b-3p, hsa-miR-3065-5p, hsa-miR-30a-5p, hsa-miR-30b-5p, hsa-miR-30c-5p, hsa-miR-30d-5p, hsa-miR-30e-5p, hsa-miR-31-5p, hsa-miR-3126-5p, hsa-miR-3127-3p, hsa-miR-3134, hsa-miR-3158-5p, hsa-miR-3163, hsa-miR-3187-3p, hsa-miR-32-5p,
hsa-miR-320e, hsa-miR-335-5p, hsa-miR-338-3p, hsa-miR-339-5p, hsa-miR-340-5p, hsa-miR-3529-3p, hsa-miR-3613-3p, hsa-miR-3616-5p, hsa-miR-3618, hsa-miR-3622b-5p, hsa-miR-363-3p, hsa-miR-3658, hsa-miR-3662, hsa-miR-3665, hsa-miR-3666, hsa-miR-3667-3p, hsa-miR-367-3p, hsa-miR-3685, hsa-miR-3689d, hsa-miR-369-3p, hsa-miR-376a-5p, hsa-miR-4270, hsa-miR-4276, hsa-miR-4278, hsa-miR-4279,
hsa-miR-4295, hsa-miR-4307, hsa-miR-4315, hsa-miR-432-3p, hsa-miR-4428, hsa-miR-4434, hsa-miR-4435, hsa-miR-4441, hsa-miR-4470, hsa-miR-4475, hsa-miR-4487, hsa-miR-4510, hsa-miR-4516, hsa-miR-4528, hsa-miR-4531, hsa-miR-454-3p, hsa-miR-455-5p, hsa-miR-4656, hsa-miR-4659a-5p, hsa-miR-4659b-5p, hsa-miR-4687-5p, hsa-miR-4688, hsa-miR-4698, hsa-miR-4701-5p, hsa-miR-4710,
hsa-miR-4720-5p, hsa-miR-4731-5p, hsa-miR-4739, hsa-miR-4756-5p, hsa-miR-4760-5p, hsa-miR-4763-3p, hsa-miR-4776-3p, hsa-miR-4790-5p, hsa-miR-4795-5p, hsa-miR-4799-3p, hsa-miR-4802-3p, hsa-miR-489-3p, hsa-miR-505-3p, hsa-miR-5190, hsa-miR-519a-3p, hsa-miR-519b-3p, hsa-miR-519c-3p, hsa-miR-519d-3p, hsa-miR-526b-3p, hsa-miR-539-5p, hsa-miR-548a-3p, hsa-miR-548ac, hsa-miR-548ae-3p, hsa-miR-548ah-3p, hsa-miR-548aj-3p,
hsa-miR-548aj-5p, hsa-miR-548am-3p, hsa-miR-548aq-3p, hsa-miR-548ar-3p, hsa-miR-548aw, hsa-miR-548az-3p, hsa-miR-548az-5p, hsa-miR-548bb-3p, hsa-miR-548c-3p, hsa-miR-548d-3p, hsa-miR-548e-3p, hsa-miR-548f-3p, hsa-miR-548f-5p, hsa-miR-548g-5p, hsa-miR-548h-3p, hsa-miR-548j-3p, hsa-miR-548s, hsa-miR-548t-5p, hsa-miR-548x-3p, hsa-miR-548x-5p, hsa-miR-548z, hsa-miR-550a-3-5p, hsa-miR-550a-5p, hsa-miR-550b-2-5p, hsa-miR-555,
hsa-miR-5571-5p, hsa-miR-5582-3p, hsa-miR-5588-5p, hsa-miR-5590-5p, hsa-miR-561-3p, hsa-miR-5684, hsa-miR-5703, hsa-miR-573, hsa-miR-576-3p, hsa-miR-588, hsa-miR-596, hsa-miR-602, hsa-miR-6077, hsa-miR-6082, hsa-miR-6085, hsa-miR-6127, hsa-miR-6129, hsa-miR-6130, hsa-miR-6133, hsa-miR-618, hsa-miR-659-5p, hsa-miR-6740-5p, hsa-miR-6743-5p, hsa-miR-6749-3p, hsa-miR-6754-5p,
hsa-miR-6756-3p, hsa-miR-6779-3p, hsa-miR-6789-5p, hsa-miR-6808-5p, hsa-miR-6813-5p, hsa-miR-6824-5p, hsa-miR-6832-3p, hsa-miR-6834-5p, hsa-miR-6851-5p, hsa-miR-6853-5p, hsa-miR-6875-5p, hsa-miR-6882-5p, hsa-miR-6884-3p, hsa-miR-6885-3p, hsa-miR-6886-3p, hsa-miR-6893-5p, hsa-miR-6894-5p, hsa-miR-7106-5p, hsa-miR-7154-3p, hsa-miR-7159-5p, hsa-miR-765, hsa-miR-766-5p, hsa-miR-7844-5p, hsa-miR-7845-5p, hsa-miR-7847-3p,
hsa-miR-7854-3p, hsa-miR-8061, hsa-miR-92a-3p, hsa-miR-92b-3p, hsa-miR-93-5p, hsa-miR-940, hsa-miR-95-5p, hsa-miR-98-5p
